GO term: regulation of cell adhesion
Species: Gallus gallus
Database: Gene Ontology annotations
Description: Any process that modulates the frequency, rate or extent of attachment of a cell to another cell or to the extracellular matrix.
Identifier: GO:0030155
Parent terms: is a regulation of cellular process
Regulates: regulates cell adhesion
Child terms with annotated genes: negative regulation of cell adhesion (123); regulation of cell-substrate adhesion (101); regulation of cell-cell adhesion (201); regulation of cell adhesion mediated by integrin (27); positive regulation of cell adhesion (183); regulation of cell adhesion involved in heart morphogenesis (3)
Aspect: biological process
Further genes annotated only to more specific terms: 324
Evidence codes: IBA biological aspect of ancestor; IEA electronic annotation; ISS sequence or structural similarity

Genes annotated directly (4):
- TNC (tenascin C): involved in, IBA; IEA
- PPP1R12A (protein phosphatase 1 regulatory subunit 12A): involved in, ISS
- PPP1CB (protein phosphatase 1 catalytic subunit beta): involved in, ISS
- PTK2B (protein tyrosine kinase 2 beta): involved in, IBA; IEA

Genes annotated directly: involved in, IEA (17):
- ABL2 (ABL proto-oncogene 2, non-receptor tyrosine kinase)
- CXCR4 (C-X-C motif chemokine receptor 4)
- DLL1 (delta like canonical Notch ligand 1)
- EPHA8 (EPH receptor A8)
- FES (FES proto-oncogene, tyrosine kinase)
- LAMA1 (laminin subunit alpha 1)
- LAMA2 (laminin subunit alpha 2)
- LAMA3 (laminin subunit alpha 3)
- LAMA4 (laminin subunit alpha 4)
- LAMA5 (laminin subunit alpha 5)
- LMO7 (LIM domain 7)
- NUAK1 (NUAK family kinase 1)
- PRKX (protein kinase cAMP-dependent catalytic subunit PRKX)
- RET (ret proto-oncogene)
- TNN (tenascin N)
- TNR (tenascin R)
- YTHDF2 (YTH domain family, member 2)

Genes annotated directly: involved in, IBA (4):
- CYTIP (cytohesin 1 interacting protein)
- PTK2 (protein tyrosine kinase 2)
- CBLL1 (Cbl proto-oncogene like 1)
- A0A8V0X8P6
